Compounds and their targets, Probes & Drugs
Organism: Homo sapiens

PD180287: CACNA2D1 (biochemical pActivity 7.27)
PD181719: CACNA2D1 (biochemical pActivity 7.4)
PD180284: CACNA2D1 (biochemical pActivity 7.41)
PD181684: CACNA2D1 (biochemical pActivity 7.51)
(S)-2-amino-4-(benzylthio)butanoic acid: CACNA2D1 (biochemical pActivity 7.55)
PD181691: CACNA2D1 (biochemical pActivity 7.58)
PD181621: CACNA2D1 (biochemical pActivity 7.68)
PD181628: CACNA2D1 (biochemical pActivity 7.7)
PD181676: CACNA2D1 (biochemical pActivity 7.72)
PD181699: CACNA2D1 (biochemical pActivity 7.72)
PD180297: CACNA2D1 (biochemical pActivity 8.12)
PD181609: CACNA2D1 (biochemical pActivity 8.27)
PD181738: CACNA2D1 (biochemical pActivity 8.34)
PD181754: CACNA2D1 (biochemical pActivity 8.37)
PD181670: CACNA2D1 (biochemical pActivity 8.43)
L-Cyclohexylalanine: CACNA2D1 (inhibitor; biochemical pActivity 7.05)
MIROGABALIN: CACNA2D1 (modulator; drug target); SLC15A1; SLC15A2
AMPA receptor modulator-1: CACNG2 (cellular pActivity 5.0); GRIA1 (cellular pActivity 5.0); CACNG8 (cellular pActivity 9.7)
AMPA receptor modulator-2: CACNG8 (biochemical pActivity 10.1)
AMPA-IN-3: CACNG8 (biochemical pActivity 10.7)
JNJ 55511118: CACNG8 (biochemical pActivity 8.2); GRIA1 (cellular pActivity 8.0)
PD121426: CAD (biochemical pActivity 5.4)
ACULEACIN A: CAFKS1 (biochemical pActivity 5.1)
L-688786: CAFKS1 (biochemical pActivity 7.45)
PD183728: CALCA (biochemical pActivity 7.69; cellular pActivity 8.68)
?-CGRP (human) (trifluoroacetate salt): CALCA (cellular pActivity 10.3)
FV-Aib-TDVGPFAF: CALCA (cellular pActivity 6.13); CALCRL (cellular pActivity 8.0); RAMP1 (cellular pActivity 8.0)
Ac-VTHRLAGLLSRSGGVVKNNFVPTDVGPFAF-NH2: CALCA (cellular pActivity 8.76)
PD183721: CALCA (cellular pActivity 8.99)
Ac-VTHRLAGLLSRSGGVVRKNFVPTDVGPFAF-NH2: CALCA (cellular pActivity 9.15)
WVTHRLAGLLSRSGGVVKNNFVPTNVGSKAF-NH2: CALCA (cellular pActivity 9.19)
PD183726: CALCA (cellular pActivity 9.24)
PD183732: CALCA (cellular pActivity 9.24)
Ac-WVTHQLAGLLSQSGGVVRKNFVPTDVGPFAF-NH2: CALCA (cellular pActivity 9.28)
[125I]calcitonin: CALCR (agonist)
Calcitonin (salmon): CALCR (agonist; biochemical pActivity 8.2); RAMP3 (agonist; biochemical pActivity 8.2); RAMP1 (agonist; biochemical pActivity 9.0)
Tyr0α-CGRP (human): CALCR (agonist; biochemical pActivity 8.55); RAMP1 (agonist; biochemical pActivity 8.55); RAMP2 (agonist; biochemical pActivity 8.3)
davalintide: CALCR (agonist; biochemical pActivity 8.89); RAMP3 (agonist; biochemical pActivity 8.89)
Cagrilintide: CALCR (agonist; biochemical pActivity 9.59); RAMP3 (agonist; biochemical pActivity 9.62)
calcitonin human: CALCR (agonist; drug target)
